GO term: U4atac snRNA binding
Species: Macaca mulatta
Database: Gene Ontology annotations
Description: Binding to a U4atac small nuclear RNA (U4atac snRNA).
Identifier: GO:0030622
Parent terms: is a snRNA binding
Aspect: molecular function
Evidence codes: IEA electronic annotation

Genes annotated directly (3):
- GEMIN5 (gem nuclear organelle associated protein 5): enables, IEA
- PRPF31 (pre-mRNA processing factor 31): enables, IEA
- SNU13 (small nuclear ribonucleoprotein 13): enables, IEA
